# tooth agenesis

Organism: Homo sapiens
Source: GenCC gene-disease validity submissions

Genes (11):
- PAX9 (paired box 9): supportive (autosomal dominant, Orphanet)
- TGFA (transforming growth factor alpha): supportive (autosomal dominant, Orphanet)
- LRP6 (LDL receptor related protein 6): definitive (autosomal dominant, Illumina) PMID:26387593 PMID:26963285; supportive (autosomal dominant, Orphanet) PMID:26387593
- FGFR1 (fibroblast growth factor receptor 1): supportive (autosomal dominant, Orphanet)
- WNT10A (Wnt family member 10A): supportive (autosomal dominant, Orphanet)
- WNT10B (Wnt family member 10B): supportive (autosomal dominant, Orphanet) PMID:27321946
- EDARADD (EDAR associated via death domain): supportive (autosomal dominant, Orphanet)
- IRF6 (interferon regulatory factor 6): supportive (autosomal dominant, Orphanet)
- MSX1 (msh homeobox 1): supportive (autosomal dominant, Orphanet)
- GREM2 (gremlin 2, DAN family BMP antagonist): supportive (autosomal dominant, Orphanet) PMID:26416033
- EDA (ectodysplasin A): supportive (autosomal dominant, Orphanet)

Identifier: MONDO:0005486
